Mex3c
Mus musculus, miEAA, miRTarBase mature

microRNAs (2):
- mmu-miR-692
- mmu-miR-374b-5p
